Organism: Homo sapiens
Source: DIANA-TarBase v9

Targets supported by AGO-IP, Luciferase Reporter Assay, Western Blot (1):
- CROT (carnitine O-octanoyltransferase)

Targets supported by AGO-IP, Luciferase Reporter Assay, Western Blot, qPCR (1):
NPC1

Targets supported by HITS-CLIP (198):
TJP1, MAPKAPK5, CTDSPL2, POMP, MAP1A, MAT2B, DYNC1H1, TEX2, COL5A2, SCG3, ATP6AP2, KLF6, FOS, RAD21, COG3, GLCCI1, TAF1, HACD3, LSM4, EIF4G3, TMEM196, GABRB2, GBF1, SETD5, TTC39C,
RAB12, EPHA3, BTBD8, SCFD2, MAP3K8, DDX5, SYT14, CILK1, LRRC1, MOB4, C17orf75, ZMYM4, MRPS15, ANK2, BTF3L4, STUM, HERC4, ZFAND5, LRP2, UBQLN1, ENSG00000267699, KBTBD2, HSP90AB1, TADA2A, MSL2,
YWHAG, LASP1, CCDC47, CORO1C, EPHA7, GABARAPL1, ZFHX3, POLR3A, TUG1, CASP3, AKAP9, CREBRF, PTPRD, ENSG00000285827, PAPOLA, DMXL2, PMS1, ILF2, KMT2A, CCAR1, CLASP2, SLC12A2, CALM1, NISCH, ZBTB33,
NT5DC3, MYCBP2, SGIP1, NOTCH2, TM2D1, ASXL3, SNRNP200, SMAD4, ENSG00000284461, PIK3R3, TM9SF3, DIP2B, ANKHD1, LMO4, UGCG, SOS2, VEGFA, TSLIG3B, ITM2B, AKAP6, ZDHHC17, CNTN2, XPO1, GFM2, PDS5B,
CKAP5, LAMP1, NR3C2, EHBP1, MYO1B, SANBR, MBNL2, ARHGAP5, LRIG2, RAB11FIP2, ATP5MK, MAPK14, RICTOR, ANKHD1-EIF4EBP3, PHF21A, EIF3E, LMBRD2, SFMBT1, OXR1, TAF15, RWDD2B, DDI2, GRIA2, REV3L, CAPRIN2,
YAP1, RSBN1L, IRX2, YWHAQ, CACNB4, TXNDC16, FGL2, PCNX1, EIF5B, RGPD4, YLPM1, CLCN3, ENSG00000258864, NUP133, RPL32, ANKRD10, CFTR, CNOT1, TP53BP1, GORASP2, NKAIN2, L3MBTL4, API5, ADSL, RABGEF1,
HAUS6, TPT1, SLC1A3, UBR7, ARPC5, PCDH7, WDR11, KCTD15, UQCC1, RSL1D1, MAPK10, ZDHHC20, PSME4, DYNC1I2, FUBP1, SENP6, CELF2, PTPRK, BLTP3B, PTPRZ1, PDK4, SHTN1, ABHD2, TOP2B, SREK1,
FBXO38, MARCHF7, SLC30A7, NDRG2, ARHGAP35, SLC4A4, EXOC6B, CPED1, FRY, ENPP2, ADGRB3, THOC5, RAPGEF2, ENSG00000284431, GCC2, CPSF6, PAPSS1, VIRMA, ZNF292, PRRC2C, RPL35A, PEAK1, EMC2

Targets supported by HITS-CLIP, PAR-CLIP (22):
RC3H2, TRIM23, PCNA, DLGAP1, PKM, RBBP6, HNRNPR, KDM1A, ZNF644, SLC38A2, APC, SPTBN1, WDR26, GNAI3, ZFP36L2, RABGAP1, MARK2, DLG5, ARFGEF1, UBXN7, SPRED1, SLC1A1

Targets supported by Luciferase Reporter Assay, PAR-CLIP, Western Blot (1):
NCOA3

Targets supported by Luciferase Reporter Assay, Western Blot (1):
IRS2

Targets supported by Luciferase Reporter Assay, Western Blot, qPCR (2):
NFYC, NCOA1

Targets supported by PAR-CLIP (387):
ZNF516, DAZAP1, SRSF2, UBXN4, QTRT2, LHFPL2, SMC3, KCNAB2, MTERF1, ALG3, OTUD1, HTRA2, MBP, RNF145, EGLN3, LSS, MBD3, ZFC3H1, DCPS, ABCE1, POU2F1, SCAMP1, CBLL1, AMOTL2, ARL6IP1,
PPP4R3A, EMSY, LYPLA1, ZNF726, PFN1, GMNN, BIRC6, THY1, HNRNPK, DRG1, FAM135A, ARG2, USP9X, USPL1, BROX, EGLN1, LBR, CCT2, MT-ND5, NUSAP1, RPS6KB1, KDR, TUBG1, NUP153, CCDC62,
HIPK1, H2AC11, VPS4B, MOB1A, ZNF254, LYPLAL1, CCND2, HNRNPL, MARCKS, HECTD1, HS2ST1, LRP5L, TLK1, ZNF483, WRN, CLUH, PDCD10, TNRC6B, PPTC7, VCP, OTUD4, CCNI2, GTPBP4, CBX5, MKRN2,
RAF1, OSBPL11, CTTNBP2NL, MYO18A, TSNAX, DDX17, DDX39B, YME1L1, SACM1L, KYAT3, IFIT1, NAPEPLD, POLDIP3, NIN, LRRC58, NF1, IRF2BP2, ADAM10, TNRC6A, EDA2R, LOC128125822, CHN1, INSIG1, PRDM2, SMARCA1,
MYLIP, TRAPPC14, FLT4, FBXL5, SWAP70, POLA1, ZBTB34, ANKRD33B, SERINC1, CDH20, IPO5, PIAS2, STYX, GSPT2, MARK3, CAND1, RBM47, OSBPL6, MTF1, DDX21, KCNN3, WDR12, STIM2, CCNYL1, TSHZ3,
SALL3, IGFLR1, AIMP1, PDIA6, MIB1, KLHL18, NSD1, GPR174, KAT6A, TAF9, HSDL1, ZNF43, POLK, GANAB, AKAP11, SPRED2, TAOK3, ELF2, PRIM2, UHRF2, PRELID3B, SLC39A8, KDM5A, DAG1, HECTD4,
HIPK2, SDE2, RXRA, SRP68, GANC, ARL8B, DHRS7, RPA2, PSD3, ATP1A1, HNRNPUL2, CBL, PTBP3, PPP2R1B, ZNF770, IMP3, SEC23A, EVI2A, SNRPC, RLIG1, ATXN1L, ABHD17C, ZBTB1, CD226, CHURC1,
GCNT4, EDEM1, DDX3X, PXDN, DIS3, SMC1A, MITD1, GLYR1, TMEM245, ACADM, IKZF2, ME1, GATAD1, TP53INP1, SMIM13, LRRC8B, NEO1, VAT1L, WAPL, ACTR1B, NAA20, ARIH1, TFIP11, HYCC2, ALMS1,
RPRD2, ADAR, ZBTB47, CHD9, CELF1, FNDC3B, PLEKHB2, NOL4L, NEK9, NCKAP1, MPLKIP, ST8SIA4, TMEM161A, UNKL, SLK, BMAL2, FRS2, BRD4, JAM3, MIS18A, SESN3, SMG1, CDV3, MEX3C, SOX11,
CCDC126, OGFRL1, AP3S2, B3GNT7, KIF20B, EVI5, STK38, GNS, BBX, NCLN, MTMR2, TRAK1, SPRY1, MATR3, PTGR2, CAMSAP2, NR1D2, NAP1L2, ATP5MC3, LRCH1, EVI2B, CYP2S1, RNF113A, FLOT2, VRTN,
ERBB3, CAPRIN1, EEF2, NSG1, RRAGC, GTF3C2, PANK3, ABCA12, DICER1, CCN2, E2F7, PELI1, RAB11FIP1, KMT2D, LYSMD3, TASOR, AICDA, PATL1, C9orf153, STRAP, ADGRL2, GPBP1, DCUN1D5, HMGCS1, ERGIC2,
CSNK1A1, MMACHC, PLEKHH1, FIGNL1, ITFG2, PIP4K2C, XPO4, CACUL1, MT-CO1, IRF4, RSPRY1, IGF2BP2, SMARCC1, MT-CO3, CEP192, PHKB, PAN3, PRRG4, FNBP1, CLDND1, KMT2C, PJA2, WIZ, PRRC1, BUB1,
MT-ND4, B4GALT5, EIF5A2, COPS2, CCDC6, PHC3, DCTN4, LDHA, CPEB2, ARNT, IQGAP1, MAPK6, RSBN1, MACIR, NAPB, SRC, MTX3, PLAG1, IDH3A, TTLL11, CMAS, CFAP97, FLCN, ST6GALNAC3, SMIM14,
ILF3, SLC71A1, PSMB5, ZNF253, KNTC1, ZNF133, ACLY, CNOT6L, TPGS2, U2AF2, JAK2, SLC29A1, DVL3, FLI1, ATF7, SMAD3, TMED7, KIF3B, H3-3B, CD48, ZNF148, MSANTD2, FGFR1, FAM227A, STARD4,
MACF1, BRWD3, IL4R, FBN3, PPP1R15B, SEPTIN2, CIT, KANSL1, THOC2, PDHB, NFKB2, FARSB, RASA1, TPP2, CPEB4, TOMM40, RNF111, PTAR1, PHF19, PPP3R1, PPIL1, ZNF200, TBC1D31, IPCEF1, MYO5A,
ATG2B, CCNG1, AFF4, AP1G1, MRPL3, HVCN1, SMAD1, HNRNPF, LEPROTL1, STOM, SESN1, DBT

Targets supported by Western Blot, qPCR (3):
- CPT1A (carnitine palmitoyltransferase 1A)
- NRIP1 (nuclear receptor interacting protein 1)
- ABCA1 (ATP binding cassette subfamily A member 1)

Targets supported by qCLASH (1):
VAPB

microRNA: hsa-miR-33a-3p
